# core mediator complex

Organism: Xenopus tropicalis
Source: Gene Ontology annotations
Aspect: cellular component
Evidence codes: IBA biological aspect of ancestor

A protein complex that interacts with the carboxy-terminal domain of the largest subunit of RNA polymerase II and plays an active role in transducing the signal from a transcription factor to the transcriptional machinery. The core mediator complex has a stimulatory effect on basal transcription, and contains most of the same subdomains as the larger form of mediator complex -- a head domain comprising proteins known in Saccharomyces as Srb2, -4, and -5, Med6, -8, and -11, and Rox3 proteins; a middle domain comprising Med1, -4, and -7, Nut1 and -2, Cse2, Rgr1, Soh1, and Srb7 proteins; and a tail consisting of Gal11p, Med2p, Pgd1p, and Sin4p -- but lacks the regulatory subcomplex comprising Ssn2, -3, and -8, and Srb8 proteins. Metazoan core mediator complexes have similar modular structures and include homologs of yeast Srb and Med proteins.

Genes annotated directly: part of, IBA (8):
med14 med15 med17 med18 med26 med4 med6 med8

Identifier: GO:0070847
Synonyms: C mediator complex; S mediator complex
Parent terms: is a RNA polymerase II transcription regulator complex
